Organism: Candida tropicalis MYA-3404
Source: Gene Ontology annotations
Aspect: molecular function
Evidence codes: IEA electronic annotation

Genes annotated directly: enables, IEA (38):
- MSN4 (stress-responsive transcriptional activator)
- CRZ2 (Crz2p)
- RIM101 (alkaline-responsive transcriptional regulator)
- HAL9 (Hal9p)
- RFX1 (Rfx1p)
- MET4 (Met4p)
- TAC1 (Tac1p)
- FLO8 (Flo8p)
- FGR15 (Fgr15p)
- PUT3 (Put3p)
- SFL2 (Sfl2p)
- WOR1 (transcription factor WOR1)
- RPN4 (stress-regulated transcription factor)
- MAC1 (Mac1p)
- ZCF25 (Zcf25p)
- SEF1 (Sef1p)
- MRR1 (Mrr1p)
- RTG3 (Rtg3p)
- BRG1 (GATA-type transcription factor BRG1)
- OFI1 (Ofi1p)
- RCA1 (Rca1p)
- ZCF3 (Zcf3p)
- UME6 (Zn(II)2Cys6 transcription factor UME6)
- BCR1 (transcription factor BCR1)
- GRF10 (Grf10p)
- CTRG_04539 (fungal specific transcription factor domain-containing protein)
- RTG1 (Rtg1p)
- NDT80 (transcription factor)
- AHR1 (Zn(II)2Cys6 transcription factor AHR1)
- CPH2 (Cph2p)
- TEC1 (transcription factor TEC1)
- ZCF11 (Zcf11p)
- RFG1 (HMG domain-containing transcriptional repressor)
- ADR1
- ZCF31 (Zcf31p)
- CTRG_01548 (uncharacterized protein)
- ROB1 (Zn(II)2Cys6 transcription factor ROB1)
- CWT1 (Cwt1p)

Further genes annotated to more specific terms (5):
UPC2 NGS1 CTRG_03606 CRZ1 ZCF20

GO term: DNA-binding transcription activator activity
A DNA-binding transcription factor activity that activates or increases transcription of specific gene sets.
Identifier: GO:0001216
Parent terms: is a DNA-binding transcription factor activity
Child terms with annotated genes: DNA-binding transcription activator activity, RNA polymerase II-specific (7)
